ZNF773 (zinc finger protein 773)
Homo sapiens, ChEA3 tissue library, fibroblast

Content: genes co-expressed with the factor in samples of this tissue

Co-expressed genes (300):
VPREB3, RP11-382M14.1, AC004813.1, GK5, PDE6A, ACTBL2, TTC3P1, CLN5, ZNF674, MYLK3, AF277315.13, MCF2L2, WHAMMP3, SLC35D4, C8orf34, IKZF3, HERC2P5, NIBAN3, RP11-153M7.3, HERC2P8, TNFRSF13B, PCDHA4, KCNB1, GLIPR1L2, GPR150,
TCTA, EYS, TIGD1, WDPCP, WHAMMP2, ETF1P2, KLHL6, CFAP69, CCDC125, ATP10B, VMP1, RP11-307A17.2, UNC80, GNRHR2, NOPCHAP1, FAM228B, RPS6KA5, RP11-536C10.3, GSG1, NAA11, MYOZ2, ANGPTL6, ZBED11, TMEM182, C2orf81,
CD163, SPDYE16, KYNU, INTU, SLC2A3P4, ASB3, ZNF471, ACOT11, AGO3, FSIP2, OPHN1, TMEM212, ADAMTSL3, FAM221A, TTC16, ZNF562, SPRYD4, MACROD2, ACMSD, PLEKHA1, KLRD1, RP11-74M13.4, CYSLTR1, ZC3H11D, RRN3P1,
EPB41L4A, TMEM192, BLOC1S6, SPATA6L, ZNF264, HAPSTR1, TRIM52, B4GALNT2, AC010240.2, ZNF793, SERPINA10, CFLAR, TPH2, FRK, RP11-635N19.2, NXNL2, GYG2P1, SMAD2, TMEM45A, SFT2D2, CCDC122, FAM241A, REXO1L1P, SULT1B1, SMG1P7,
DNM1P51, MORC4, PPP5D1P, LRRC57, PARP15, XKR9, L2HGDH, PATL2, SFXN2, FTO, CFAP54, RP11-124D2.7, EID3, HAP1, KIAA1328, ODF2L, ZC3H12D, HELB, PGM5P2, C15orf40, GADL1, CFAP97D1, RP11-278C7.2, SCAND2P, C4orf36,
AL023806.1, KPNA5, MIPOL1, ZNF37A, MPV17L, ZNF431, FAM47E, INO80C, TSLIG3C, LACTB, AFP, CRYBB2P1, STK33, HTN1, GPALPP1, SOD2P1, RASSF6, ZNF667, NAIP, PRRG4, RDH16, SLC10A1, NEDD4, CDC42EP3P1, REL,
GOSR1, LRRC37BP1, C12orf76, HLA-DQA1, PAAF1, DIPK2B, CHP2, LIX1, DYNLT3, LINC00674, ZNF789, MED17, CYP1A2, ZNF587, ZBTB25, CNKSR3, ZG16, AL136097.1, RP3-412A9.12, CCDC144A, C4BPB, SLFN12L, ATP9B, RP11-644F5.10, C18orf32,
METTL21A, RAB21, ZNF451, SLC35A3, CEACAM1, ZNF419, TRIM73, TRAPPC3L, MBD5, LRRC74B, POLR2J3, DNAAF1, FFAR4, OPA3, CDH17, IGSF6, CFAP107, YAF2, FCN1, SLC22A20P, CHD2, FRMPD1, INPP5B, TBC1D8B, DLEU1,
AKR1B15, ZNF529, ZNF611, ADAM32, ZNF528, GFI1B, CEACAM22P, ARHGAP15, ZNF844, MTFMT, ZNF506, PDE12, CA5A, ABCA13, AC110926.4, WFDC8, RP11-484L7.2, ACAP1, PACRGL, RPL23AP30, IGFL4, ORC4, RP5-1000K24.2, BPHL, ZNF347,
POU2AF1, PPIP5K2, RP11-566K19.12, STAG3L3, ZNF543, AC016712.1, RP11-811O14.1, AL590235.1, KIR3DX1, RP11-437B10.1, TCAF2, RP11-583F2.1, CFAP74, ZNF701, ASTN2, WTIP, RPAP2, ZCCHC8, ALG11, FAM227A, BNIP3P8, AC008072.1, RP11-646I6.3, ZNF280D, RPS20P22,
SPN, YOD1, BCL2L14, HCAR1, FSTL4, ZNF766, ACBD7, TBC1D32, AC109486.1, SLC22A5, TYW5, ZNF445, CCL22, CYP2B7P, ZNF843, PKD1L2, SLC25A39P1, STARD8, GPATCH2L, ARHGAP5, TNFRSF9, PCNX4, POLN, NFKBIZ, IYD,
NIM1K, CACNG8, RP11-719K4.7, SYCP1, ACSM2A, MYORG, BEAN1, ORC6, BMS1P1, ZNF8, ZNF442, CTC-281F24.3, ZNF829, HTRA4, ADGRG2, AC017081.1, AC017081.3, AC002543.2, CTD-2521M24.4, AP000769.1, ZNF283, SLC14A2, CAPNS1P1, RP1L1, HAMP
